Organism: Homo sapiens
Source: Enrichr library Elsevier Pathway Collection
Set type: genes taking part in a curated pathway
Resource: http://www.transgene.ru/disease-pathways/

Genes (14):
- SLC17A7 (solute carrier family 17 member 7)
- SNAPIN (SNAP associated protein)
- SYT7 (synaptotagmin 7)
- ITPR1 (inositol 1,4,5-trisphosphate receptor type 1)
- ADORA1 (adenosine A1 receptor)
- SLC17A6 (solute carrier family 17 member 6)
- P2RY1 (purinergic receptor P2Y1)
- SLC7A10 (solute carrier family 7 member 10)
- SLC17A8 (solute carrier family 17 member 8)
- STX1A (syntaxin 1A)
- GRM5 (glutamate metabotropic receptor 5)
- P2RY2 (purinergic receptor P2Y2)
- SNAP25 (synaptosome associated protein 25)
- GNAQ (G protein subunit alpha q)

Set: Glutamate, D-Serine, and ATP Release from Astrocytes
